PMC9153011-advancesADV2021005360-suppl1.xlsx-TRI-FDR 0 05 DOWN N 203
Homo sapiens, Enrichr library Rummagene signatures

Study: PMC9153011
Set type: gene sets mined from supplementary tables of open-access papers
Resource: https://rummagene.com/

Labelled down (185):
ARID1A, VAV2, ARHGAP21, SETD1B, SEMA4D, GPR162, HK2, THBD, JUP, KMT2D, MANBA, POLR2A, SRRM2, ISL2, FADS2, INTS3, SMAP2, SULF2, ARHGAP26, TAGLN, CDK19, DENND4B, DDX11, LARGE1, ERBB2,
TGOLN2, PRRG4, PHLPP1, MT-ND5, MYH9, FCGR3A, ITPR1, HAL, ARHGAP17, FCGR3B, SNX27, HSPA5, GABBR1, TLN1, ANTXR2, MAST3, CIITA, NUP93, CLIC3, IGF2R, SPEN, JAK1, RASSF5, KCNC3, DDX12P,
SCRN1, HLA-DOB, KDM6B, TPST1, GLG1, RERE, HNRNPUL2, PRR14L, DHX8, AVIL, ITGA5, PARP4, CNOT3, PGGHG, TMCC3, NUAK2, TIGD3, TMEM131, NHS, DAPK1, FAM53B, AOC2, NLRP1, SLC6A6, MEF2C,
SDK2, IL2RB, ACTN4, CCDC88B, SVIL, DDX11L8, NEDD9, CDKL5, PRF1, EP300, RCOR1, SSH2, FCER2, PIK3CG, TP53INP2, FRY, SUSD6, SIPA1L1, ZNF618, NFIC, TRAPPC9, TNRC18, NACC2, NLGN3, CDK5RAP3,
ATG2A, HCFC1, JARID2, DOCK2, NSD1, ZC3H4, CASS4, RTN1, PELI1, SPON2, KLHL21, ZSWIM8, AOC3, CELF2, DSP, ZMIZ1, TIAM1, SPATA2, CNTNAP2, CD101, NHERF1, LPAR2, KAT6A, GSK3B, EXTL3,
TGFBR2, MYO9B, TAGAP, TMCC1, AKT1, MYO1E, CHI3L1, BICD2, TMTC1, PIK3R5, EPHB1, PLXNA2, GGA3, GSE1, BAZ2A, RBMS2, CD4, CTBP2, SAP25, MPZL1, DAAM2, HIRA, PLXND1, UPF1, PLXDC2,
PTGDS, PLEKHG3, ZNF652, ARSB, WLS, RAF1, CLCN4, CREBBP, PLD4, MLC1, WDFY4, MTCL2, FLNA, ELAPOR1, MSN, IL13RA1, DOCK5, USP19, UBN1, MEF2D, NOTCH1, TAF15, MID1IP1, FBRS, TNFRSF21,
NHSL2, SIK1, DTX4, NCOR2, DGLUCY, RAPGEF1, TJP2, BICDL2, ARHGAP25, DOCK8
